# viral sensing & immunity; IRF2 targets network (II) (M111.1)

Organism: Homo sapiens
Source: Blood transcription modules (Li and others, 2014)

Genes (11):
CXCL10, TAP1, USP18, PSMB10, ZBP1, TNFSF13B, IFIT2, CASP1, PSMB8, RIGI, BST2
